# X-linked thrombocytopenia with beta-thalassemia

Organism: Rattus norvegicus
Source: Rat Genome Database disease ontology annotations
Evidence codes: ISO sequence orthology

A hematopoietic system disease characterized by variable thrombocytopenia, hemolytic anemia, splenomegaly, and abnormalities in hemoglobin chain synthesis resulting in imbalance between the alpha and beta chains that has material basis in homozygous or hemizygous missense mutation in the DNA binding domain of the GATA1 gene on chromosome Xp11.23.

Genes annotated directly (1):
- Gata1 (GATA binding protein 1): ISO from CTD; ISO from OMIM; ISO from ClinVar PMID:11809723

Identifier: DOID:0111767
Synonyms: beta-thalassemia-X-linked thrombocytopenia syndrome; thrombocytopenia, platelet dysfunction, hemolysis, and imbalanced globin synthesis; XLTT
Parent terms: is a X-linked recessive disease; is a beta thalassemia; is a thrombocytopenia; is a Hemolysis
